# amygdala (part 4 of 4)

Organism: Mus musculus
Source: Alliance of Genome Resources curated wild-type expression
Aspect: anatomical structure

Genes expressed here, continued:
- Prkca: (TS22, RNA in situ) PMID:14681479
- Prkcb: (TS28, RNA in situ) PMID:16602821
- Prkcd: (TS28, RNA in situ) PMID:16602821
- Prkcq: (TS22, RNA in situ) PMID:11335134
- Prkcz: (TS28, RNA in situ) PMID:16602821; (TS22, RNA in situ) PMID:14681479
- Prkn: (TS28, RNA in situ) PMID:16602821
- Prlr: (TS23, RNA in situ) PMID:21267068
- Prmt2: (TS22, RNA in situ) PMID:14681479
- Prmt3: (TS28, RNA in situ) PMID:16602821
- Prmt8: (TS28, immunohistochemistry) PMID:19576965; (TS28, RNA in situ) PMID:17512914
- Prnp (prion protein): (TS28, RNA in situ) PMID:16602821
- Prodh: (TS28, RNA in situ) PMID:16602821
- Prox1: (TS22, RNA in situ) PMID:17117441; (TS24, immunohistochemistry) PMID:17117441; 3 more
- Prpf40a: (TS22, RNA in situ) PMID:14681479; (TS28, RNA in situ) PMID:16602821
- Prps1: (TS28, RNA in situ) PMID:16602821
- Prps2: (TS28, RNA in situ) PMID:16602821
- Prr12: (TS28, RNA in situ) PMID:16602821
- Prrx1: (TS22, RNA in situ) PMID:14681479
- Prrx2: (TS22, RNA in situ) PMID:14681479
- Prss12: (TS28, RNA in situ) PMID:10095086; (TS28, knock-in reporter)
- Prss28: (TS23, RNA in situ) PMID:21267068
- Prss33: (TS23, RNA in situ) PMID:21267068
- Prune1: (TS28, RNA in situ) PMID:16602821
- Psap: (TS22, RNA in situ) PMID:14681479
- Psen1: (TS28, RNA in situ) PMID:16602821
- Psen2: (TS28, RNA in situ) PMID:16602821
- Psma6: (TS28, RNA in situ) PMID:16602821
- Psmb1: (TS28, RNA in situ) PMID:16602821
- Psmc3: (TS22, RNA in situ) PMID:14681479
- Psmd1: (TS23, RNA in situ) PMID:21267068
- Psmg1: (TS28, RNA in situ) PMID:16602821
- Ptbp2 (polypyrimidine tract binding protein 2): (TS22, RNA in situ) PMID:14681479
- Ptch1 (patched 1): (TS28, RNA in situ) PMID:16602821
- Ptch2: (TS28, RNA in situ) PMID:16602821; (TS28, knock-in reporter)
- Ptdss1: (TS22, RNA in situ) PMID:14681479
- Pten (phosphatase and tensin homolog): (TS28, RNA in situ) PMID:16602821
- Ptf1a: (TS28, RNA in situ) PMID:16602821
- Ptger4: (TS28, RNA in situ) PMID:16602821
- Ptgs1: (TS22, RNA in situ) PMID:14681479
- Ptma: (TS28, RNA in situ) PMID:16602821
- Ptn: (TS28, RNA in situ) PMID:16602821
- Ptpn5 (protein tyrosine phosphatase, non-receptor type 5): (TS28, RNA in situ) PMID:16602821
- Ptprd: (TS22, RNA in situ) PMID:14681479
- Ptprg: (TS28, RNA in situ) PMID:16602821
- Ptprk: (TS28, RNA in situ) PMID:16602821
- Ptprm: (TS22, RNA in situ) PMID:14681479
- Ptpro (protein tyrosine phosphatase receptor type O): (TS23, RNA in situ) PMID:21267068
- Ptprs: (TS28, RNA in situ) PMID:16602821
- Ptprt: (TS22, RNA in situ) PMID:14681479; (TS22, RNA in situ) PMID:17953485
- Ptpru: (TS28, RNA in situ) PMID:9510027; (TS22, RNA in situ) PMID:14681479
- Ptprz1: (TS28, RNA in situ) PMID:16602821
- Pts: (TS28, RNA in situ) PMID:16602821
- Pttg1: (TS28, RNA in situ) PMID:16602821
- Pura: (TS22, RNA in situ) PMID:14681479
- Pvalb (parvalbumin): (TS28, RNA in situ) PMID:16602821; (TS28, immunohistochemistry) PMID:29184203; 1 more
- Pygb: (TS28, RNA in situ) PMID:16602821
- Pyroxd1: (TS28, RNA in situ) PMID:16602821
- Rab18 (RAB18, member RAS oncogene family): (TS28, RNA in situ) PMID:16602821
- Rab23: (TS28, RNA in situ) PMID:16602821
- Rab5b: (TS28, RNA in situ) PMID:16602821
- Rac1: (TS28, RNA in situ) PMID:16602821
- Rad21: (TS22, RNA in situ) PMID:14681479
- Rad54b: (TS22, RNA in situ) PMID:14681479
- Rai1: (TS28, RNA in situ) PMID:16602821
- Ralgapb: (TS28, RNA in situ) PMID:16602821
- Ranbp2: (TS23, RNA in situ) PMID:21267068
- Rapsn: (TS28, RNA in situ) PMID:16602821
- Rars1: (TS22, RNA in situ) PMID:14681479
- Rasgef1a: (TS23, RNA in situ) PMID:21267068
- Rasgrf1: (TS22, RNA in situ) PMID:17953485; (TS22, RNA in situ) PMID:14681479; 1 more
- Rbck1 (RanBP-type and C3HC4-type zinc finger containing 1): (TS28, RNA in situ) PMID:16602821
- Rbfox1: (TS28, RNA in situ) PMID:21346316; (TS26, RNA in situ) PMID:21346316; 1 more
- Rbfox3: (TS28, RNA in situ) PMID:16602821; (TS26, immunohistochemistry) PMID:21491541
- Rbm11: (TS22, RNA in situ) PMID:14681479
- Rbm39: (TS28, RNA in situ) PMID:16602821
- Rbms1: (TS28, RNA in situ) PMID:16602821
- Rbp1: (TS28, RNA in situ) PMID:16602821
- Rbp4: (TS28, RNA in situ) PMID:16602821
- Rcan1: (TS22, RNA in situ) PMID:14681479; (TS28, RNA in situ) PMID:11231093; 1 more
- Rcan2: (TS28, RNA in situ) PMID:16602821; (TS23, immunohistochemistry) PMID:21862448
- Rcor2 (REST corepressor 2): (TS28, RNA in situ) PMID:16602821
- Rdh13: (TS22, RNA in situ) PMID:14681479
- Rec8: (TS22, RNA in situ) PMID:14681479
- Recql4: (TS22, RNA in situ) PMID:14681479
- Reln: (TS22, RNA in situ) PMID:14681479; (TS28, RNA in situ) PMID:9182958; 1 more
- Resp18 (regulated endocrine-specific protein 18): (TS28, RNA in situ) PMID:16602821
- Rest: (TS28, RNA in situ) PMID:16602821
- Rev3l: (TS22, RNA in situ) PMID:14681479
- Rexo1: (TS28, RNA in situ) PMID:16602821
- Rfx7: (TS22, RNA in situ) PMID:14681479
- Rfxank (regulatory factor X-associated ankyrin-containing protein): (TS28, RNA in situ) PMID:16602821
- Rgma (repulsive guidance molecule family member A): (TS22, RNA in situ) PMID:15053976
- Rgmb: (TS22, RNA in situ) PMID:15053976
- Rgs4: (TS28, knock-in reporter)
- Rgs5: (TS28, knock-in reporter)
- Rgs8: (TS28, RNA in situ) PMID:16602821
- Rgs9 (regulator of G-protein signaling 9): (TS28, RNA in situ) PMID:16602821
- Rhbdl3: (TS28, RNA in situ) PMID:16602821
- Rheb: (TS28, RNA in situ) PMID:16602821
- Rhoj: (TS28, RNA in situ) PMID:16602821
- Rian: (TS28, RNA in situ) PMID:16602821
- Rims4: (TS28, RNA in situ) PMID:16602821
- Rnaseh1: (TS28, RNA in situ) PMID:16602821
- Rnd3: (TS28, RNA in situ) PMID:16602821
- Rnf11: (TS22, RNA in situ) PMID:14681479
- Rnf130: (TS28, RNA in situ) PMID:16602821
- Rnf149 (ring finger protein 149): (TS22, RNA in situ) PMID:14681479
- Rnpepl1: (TS28, RNA in situ) PMID:16602821
- Robo2: (TS28, RNA in situ) PMID:16602821
- Rogdi: (TS28, RNA in situ) PMID:16602821
- Rora: (TS28, RNA in situ) PMID:16602821
- Rorb: (TS28, RNA in situ) PMID:16602821
- Rpp14: (TS22, RNA in situ) PMID:14681479
- Rpp25: (TS22, RNA in situ) PMID:14681479
- Rps25 (ribosomal protein S25): (TS28, RNA in situ) PMID:16602821
- Rps27: (TS28, RNA in situ) PMID:16602821
- Rps6ka1: (TS28, RNA in situ) PMID:16602821
- Rps6ka2: (TS22, RNA in situ) PMID:14681479
- Rps6ka3 (ribosomal protein S6 kinase A3): (TS28, RNA in situ) PMID:16602821
- Rptor: (TS28, RNA in situ) PMID:16602821
- Rrm1: (TS22, RNA in situ) PMID:14681479
- Rrp15 (ribosomal RNA processing 15 homolog): (TS28, RNA in situ) PMID:17163456
- Rrp8: (TS28, RNA in situ) PMID:16602821
- Rspo1: (TS26, RNA in situ) PMID:37651925; (TS28, RNA in situ) PMID:37651925
- Rspo2: (TS28, RNA in situ) PMID:37651925; (TS26, RNA in situ) PMID:37651925
- Rspo3: (TS26, RNA in situ) PMID:37651925
- Rsrp1: (TS28, RNA in situ) PMID:16602821
- Rtn2: (TS28, RNA in situ) PMID:16602821; (TS22, RNA in situ) PMID:14681479
- Rtn4r: (TS28, RNA in situ) PMID:14664809
- Rtn4rl1: (TS28, RNA in situ) PMID:14664809
- Rtn4rl2: (TS28, RNA in situ) PMID:14664809
- Rubcn: (TS28, RNA in situ) PMID:16602821
- Rufy3: (TS28, RNA in situ) PMID:16602821
- Rundc1: (TS28, RNA in situ) PMID:16602821
- Runx1t1: (TS28, RNA in situ) PMID:16602821; (TS22, RNA in situ) PMID:14681479
- Rxfp3: (TS28, RNA in situ) PMID:15351514
- Rxrg: (TS22, RNA in situ) PMID:14681479
- Ryk: (TS22, RNA in situ) PMID:14681479
- S100a10: (TS28, RNA in situ) PMID:16602821
- S1pr1: (TS28, RNA in situ) PMID:16602821
- S1pr2: (TS28, RNA in situ) PMID:16602821
- S1pr3: (TS28, RNA in situ) PMID:16602821
- S1pr4 (sphingosine-1-phosphate receptor 4): (TS28, RNA in situ) PMID:16602821
- S1pr5: (TS28, RNA in situ) PMID:16602821
- Sall2: (TS28, RNA in situ) PMID:16602821
- Sall4: (TS28, RNA in situ) PMID:16602821
- Samd3: (TS22, RNA in situ) PMID:17953485; (TS22, RNA in situ) PMID:14681479
- Sat1: (TS22, RNA in situ) PMID:14681479
- Satb1: (TS26, immunohistochemistry) PMID:22623674; (TS22, RNA in situ) PMID:14681479
- Sbk1: (TS22, RNA in situ) PMID:14681479
- Scaf4: (TS22, RNA in situ) PMID:14681479
- Scd2: (TS22, RNA in situ) PMID:14681479
- Scg2: (TS28, RNA in situ) PMID:16602821; (TS22, RNA in situ) PMID:14681479
- Scg5 (secretogranin V): (TS28, RNA in situ) PMID:7824189
- Scgn: (TS24, RT-PCR) PMID:20529129; (TS27, RT-PCR) PMID:20529129; 3 more
- Scpep1: (TS28, RNA in situ) PMID:16602821
- Scrn1: (TS28, RNA in situ) PMID:16602821
- Scrt1: (TS27, RNA in situ) PMID:16773660; (TS28, RNA in situ) PMID:16602821
- Scrt2: (TS27, RNA in situ) PMID:16773660; (TS28, RNA in situ) PMID:16602821
- Sdcbp: (TS28, RNA in situ) PMID:16602821
- Sdha: (TS22, RNA in situ) PMID:14681479
- Sdhb: (TS22, RNA in situ) PMID:14681479
- Sec11c: (TS22, RNA in situ) PMID:14681479
- Sec23a: (TS28, RNA in situ) PMID:16602821
- Sema3a: (TS28, RNA in situ) PMID:16602821; (TS22, RNA in situ) PMID:14681479
- Sema3b: (TS28, RNA in situ) PMID:16602821
- Sema3c: (TS28, RNA in situ) PMID:16602821; (TS22, RNA in situ) PMID:14681479
- Sema4a: (TS28, RNA in situ) PMID:16602821
- Sema4b: (TS28, RNA in situ) PMID:16602821
- Sema4d: (TS28, RNA in situ) PMID:16602821
- Sema4f: (TS28, RNA in situ) PMID:21945643; (TS24, RNA in situ) PMID:21945643; 2 more
- Sema5a: (TS22, RNA in situ) PMID:14681479; (TS28, RNA in situ) PMID:16602821
- Sema6a: (TS26, RNA in situ) PMID:22821687
- Sema6c: (TS24, RNA in situ) PMID:17029982; (TS28, immunohistochemistry) PMID:17029982; 3 more
- Sema6d (sema domain, transmembrane domain (TM), and cytoplasmic domain, (semaphorin) 6D): (TS28, RNA in situ) PMID:16602821
- Sema7a: (TS28, RNA in situ) PMID:16602821
- Senp2: (TS28, RNA in situ) PMID:16602821
- Septin3: (TS28, RNA in situ) PMID:16602821
- Septin4: (TS28, RNA in situ) PMID:16602821
- Septin5: (TS22, RNA in situ) PMID:14681479
- Septin6: (TS28, RNA in situ) PMID:16602821
- Septin7: (TS22, RNA in situ) PMID:14681479
- Serf1: (TS28, RNA in situ) PMID:16602821
- Serpinb6a: (TS27, RNA in situ) PMID:9875564
- Serpinf1: (TS28, RNA in situ) PMID:16602821
- Serpinh1: (TS28, RNA in situ) PMID:16602821
- Sertad4b: (TS22, RNA in situ) PMID:14681479
- Sesn2: (TS28, RNA in situ) PMID:16602821
- Set: (TS28, RNA in situ) PMID:10847589
- Setbp1: (TS28, RNA in situ) PMID:16602821
- Setd5: (TS22, RNA in situ) PMID:14681479
- Setdb1 (SET domain, bifurcated 1): (TS28, RNA in situ) PMID:16602821
- Sez6: (TS28, RT-PCR) PMID:36368155; (TS28, RNA in situ) PMID:16602821
- Sez6l: (TS28, RNA in situ) PMID:16602821
- Sf1: (TS28, RNA in situ) PMID:16602821
- Sfn: (TS22, RNA in situ) PMID:14681479
- Sfrp1: (TS28, RNA in situ) PMID:16602821
- Sfrp2: (TS28, RNA in situ) PMID:11222670; (TS24, RNA in situ) PMID:11222670
- Sfrp4: (TS22, RNA in situ) PMID:14681479
- Sfswap: (TS28, RNA in situ) PMID:16602821
- Sgk3: (TS22, RNA in situ) PMID:14681479
- Sgo1: (TS22, RNA in situ) PMID:14681479
- Shank2: (TS28, RT-PCR) PMID:39032541
- Shank3: (TS28, knock-in reporter) PMID:25852484
- Shh: (TS28, RNA in situ) PMID:16602821; (TS22, RNA in situ) PMID:25641263; 4 more
- Shroom1: (TS22, RNA in situ) PMID:14681479
- Siah1b: (TS22, RNA in situ) PMID:14681479
- Sik1 (salt inducible kinase 1): (TS22, RNA in situ) PMID:14681479
- Sim1: (TS28, RNA in situ) PMID:16602821; (TS24, RNA in situ) PMID:8812055
- Sin3a (SIN3 transcription regulator family member A): (TS28, RNA in situ) PMID:16602821
- Sin3b: (TS28, RNA in situ) PMID:16602821
- Sirpa: (TS28, RNA in situ) PMID:16602821
- Sirt1: (TS28, RNA in situ) PMID:16602821
- Sirt6: (TS28, RNA in situ) PMID:16602821
- Sirt7: (TS28, RNA in situ) PMID:16602821
- Six3: (TS28, RNA in situ) PMID:16602821
- Six5: (TS22, RNA in situ) PMID:14681479
- Skil: (TS28, RNA in situ) PMID:16602821
- Slc12a5: (TS28, RNA in situ) PMID:16602821
- Slc13a1: (TS22, RNA in situ) PMID:14681479
- Slc13a2: (TS22, RNA in situ) PMID:14681479
- Slc13a3 (solute carrier family 13 (sodium-dependent dicarboxylate transporter), member 3): (TS28, RNA in situ) PMID:16602821
- Slc16a14: (TS22, RNA in situ) PMID:14681479
- Slc16a3: (TS28, RNA in situ) PMID:16602821
- Slc16a6 (solute carrier family 16 (monocarboxylic acid transporters), member 6): (TS28, RNA in situ) PMID:16602821
- Slc17a5: (TS28, immunohistochemistry) PMID:16023578
- Slc17a6: (TS22, immunohistochemistry) PMID:18331873; (TS24, immunohistochemistry) PMID:18331873
- Slc18a2: (TS22, RNA in situ) PMID:14681479
- Slc19a1: (TS22, RNA in situ) PMID:14681479
- Slc1a1 (solute carrier family 1 (neuronal/epithelial high affinity glutamate transporter, system Xag), member 1): (TS28, RNA in situ) PMID:16602821
- Slc1a2: (TS28, RT-PCR) PMID:39032541
- Slc1a6: (TS28, RNA in situ) PMID:16602821
- Slc20a1: (TS22, RNA in situ) PMID:14681479
- Slc22a13: (TS22, RNA in situ) PMID:14681479
- Slc22a17: (TS22, RNA in situ) PMID:14681479; (TS28, RNA in situ) PMID:16602821
- Slc23a2: (TS28, RNA in situ) PMID:16602821
- Slc25a3 (solute carrier family 25 (mitochondrial carrier, phosphate carrier), member 3): (TS22, RNA in situ) PMID:14681479
- Slc26a7 (solute carrier family 26, member 7): (TS22, RNA in situ) PMID:14681479
- Slc27a1 (solute carrier family 27 (fatty acid transporter), member 1): (TS22, RNA in situ) PMID:14681479
- Slc29a1: (TS28, RNA in situ) PMID:16602821
- Slc2a12: (TS22, RNA in situ) PMID:14681479
- Slc2a3: (TS28, RNA in situ) PMID:16602821
- Slc30a1: (TS22, RNA in situ) PMID:14681479
- Slc30a10 (solute carrier family 30, member 10): (TS28, RNA in situ) PMID:16602821
- Slc30a3: (TS28, RNA in situ) PMID:12401442; (TS27, RNA in situ) PMID:12401442
- Slc31a1: (TS22, RNA in situ) PMID:14681479
- Slc32a1: (TS22, RNA in situ) PMID:14681479; (TS28, RNA in situ) PMID:16602821
- Slc35e4: (TS22, RNA in situ) PMID:14681479
- Slc35h1: (TS28, RNA in situ) PMID:16602821
- Slc38a10 (solute carrier family 38, member 10): (TS22, RNA in situ) PMID:14681479
- Slc39a3: (TS22, RNA in situ) PMID:14681479
- Slc40a1: (TS28, knock-in reporter)
- Slc41a3: (TS22, RNA in situ) PMID:14681479
- Slc43a3: (TS28, RNA in situ) PMID:16602821
- Slc45a4: (TS28, RNA in situ) PMID:16602821
- Slc4a3: (TS22, RNA in situ) PMID:14681479
- Slc4a8: (TS22, RNA in situ) PMID:14681479
- Slc5a3: (TS22, RNA in situ) PMID:14681479
- Slc67a1: (TS22, RNA in situ) PMID:14681479
- Slc6a1: (TS22, RNA in situ) PMID:17953485; (TS22, RNA in situ) PMID:14681479; 3 more
- Slc6a11: (TS28, knock-in reporter)
- Slc6a17: (TS22, RNA in situ) PMID:14681479
- Slc6a4: (TS28, RNA in situ) PMID:16602821
- Slc6a9: (TS28, RNA in situ) PMID:16602821; (TS28, knock-in reporter)
- Slc7a14: (TS28, RNA in situ) PMID:16602821
- Slc7a4: (TS22, RNA in situ) PMID:14681479
- Slc7a8: (TS28, knock-in reporter)
- Slc8a1: (TS22, RNA in situ) PMID:14681479
- Slc9a6: (TS28, knock-in reporter)
- Slco1c1: (TS28, RNA in situ) PMID:16602821
- Slit2: (TS22, RNA in situ) PMID:14681479
- Slitrk1 (SLIT and NTRK-like family, member 1): (TS28, western) PMID:18794888
- Slitrk2: (TS28, RNA in situ) PMID:16602821
- Smad5: (TS22, RNA in situ) PMID:14681479
- Smad6: (TS28, RNA in situ) PMID:16602821
- Smarca1: (TS28, RNA in situ) PMID:16602821
- Smc2: (TS22, RNA in situ) PMID:14681479
- Smc4: (TS22, RNA in situ) PMID:14681479
- Smim11 (small integral membrane protein 11): (TS22, RNA in situ) PMID:14681479
- Smo: (TS28, RNA in situ) PMID:16602821
- Smpd1: (TS22, RNA in situ) PMID:14681479
- Smpd2: (TS22, RNA in situ) PMID:14681479
- Smpd3: (TS22, RNA in situ) PMID:14681479
- Smu1: (TS28, RNA in situ) PMID:16602821
- Snap25: (TS28, RNA in situ) PMID:16602821
- Snap91: (TS28, RNA in situ) PMID:16602821
- Snca: (TS28, RNA in situ) PMID:16602821
- Sncb: (TS28, RNA in situ) PMID:16602821
- Sncg: (TS28, RNA in situ) PMID:16602821
- Snhg1: (TS28, RNA in situ) PMID:16602821
- Snhg8 (small nucleolar RNA host gene 8): (TS22, RNA in situ) PMID:14681479
- Snrk: (TS28, RNA in situ) PMID:16602821
- Snrpe: (TS28, RNA in situ) PMID:16602821
- Snw1 (SNW domain containing 1): (TS22, RNA in situ) PMID:14681479
- Snx5: (TS28, RNA in situ) PMID:16602821
- Sobp: (TS28, RNA in situ) PMID:21035105
- Sod1: (TS22, RNA in situ) PMID:14681479; (TS28, RNA in situ) PMID:16602821
- Son: (TS22, RNA in situ) PMID:14681479
- Sorbs1: (TS28, RNA in situ) PMID:16602821
- Sort1: (TS28, RNA in situ) PMID:16602821
- Sos1 (SOS Ras/Rac guanine nucleotide exchange factor 1): (TS28, RNA in situ) PMID:16602821
- Sostdc1: (TS28, RNA in situ) PMID:16602821
- Sox1: (TS22, RNA in situ) PMID:14681479
- Sox11 (SRY (sex determining region Y)-box 11): (TS22, RNA in situ) PMID:14681479; (TS28, RNA in situ) PMID:16602821
- Sox17 (SRY (sex determining region Y)-box 17): (TS28, RNA in situ) PMID:16602821
- Sox2: (TS22, RNA in situ) PMID:14681479
- Sox3: (TS22, RNA in situ) PMID:14681479
- Sox4: (TS22, RNA in situ) PMID:14681479
- Sox9: (TS28, RNA in situ) PMID:16602821; (TS22, RNA in situ) PMID:14681479
- Spag5: (TS22, RNA in situ) PMID:14681479
- Spag9 (sperm associated antigen 9): (TS28, RNA in situ) PMID:16602821
- Sparcl1: (TS28, RNA in situ) PMID:16602821
- Spast: (TS22, RNA in situ) PMID:14681479
- Spata2: (TS28, RNA in situ) PMID:16602821
- Spi1 (Spi-1 proto-oncogene): (TS22, RNA in situ) PMID:14681479
- Spock3: (TS28, RNA in situ) PMID:16602821
- Sppl3: (TS28, RNA in situ) PMID:16602821
- Sprr2a1: (TS28, RNA in situ) PMID:16602821
- Sptlc2: (TS22, RNA in situ) PMID:14681479
- Srebf1: (TS22, RNA in situ) PMID:14681479
- Srgap2: (TS28, RNA in situ) PMID:16602821
- Srgap3: (TS22, RNA in situ) PMID:14681479; (TS28, RNA in situ) PMID:16602821
- Srpk1 (serine/arginine-rich protein specific kinase 1): (TS22, RNA in situ) PMID:14681479
- Srrm1: (TS28, RNA in situ) PMID:16602821
- Srsf1 (serine and arginine-rich splicing factor 1): (TS28, RNA in situ) PMID:16602821
- Ssbp3: (TS28, RNA in situ) PMID:16602821
- Sst: (TS22, RNA in situ) PMID:17953485; (TS22, RNA in situ) PMID:14681479; 5 more
- Sstr1: (TS28, knock-in reporter); (TS28, RNA in situ) PMID:16602821
- Sstr2: (TS28, RNA in situ) PMID:16602821
- Sstr4 (somatostatin receptor 4): (TS28, RNA in situ) PMID:16602821
- St6gal1: (TS22, RNA in situ) PMID:14681479
- St8sia2: (TS28, RNA in situ) PMID:16602821
- Stag1: (TS22, RNA in situ) PMID:14681479
- Stat5a: (TS28, RNA in situ) PMID:16602821
- Stau1: (TS28, RNA in situ) PMID:16602821
- Stau2 (staufen double-stranded RNA binding protein 2): (TS28, RNA in situ) PMID:16602821
- Steap1: (TS28, RNA in situ) PMID:16602821
- Stk25: (TS22, RNA in situ) PMID:14681479
- Stmn3: (TS22, RNA in situ) PMID:14681479
- Stmn4: (TS22, RNA in situ) PMID:14681479
- Stra6: (TS28, RNA in situ) PMID:16602821
- Stradb: (TS28, RNA in situ) PMID:16602821
- Strn (striatin, calmodulin binding protein): (TS28, RNA in situ) PMID:16602821
- Stx3: (TS28, RNA in situ) PMID:16602821
- Stx4a: (TS28, RNA in situ) PMID:16602821
- Sucla2: (TS22, RNA in situ) PMID:14681479
- Suclg1: (TS22, RNA in situ) PMID:14681479
- Suclg2: (TS22, RNA in situ) PMID:14681479; (TS22, RNA in situ) PMID:17626619
- Sufu: (TS28, RNA in situ) PMID:16602821
- Sult2b1 (sulfotransferase family, cytosolic, 2B, member 1): (TS22, RNA in situ) PMID:14681479
- Suox: (TS22, RNA in situ) PMID:14681479
- Supt16: (TS22, RNA in situ) PMID:14681479
- Supv3l1: (TS28, knock-in reporter) PMID:19937380
- Suv39h1: (TS28, RNA in situ) PMID:16602821
- Sv2a (synaptic vesicle glycoprotein 2a): (TS22, immunohistochemistry) PMID:23937191; (TS27, immunohistochemistry) PMID:23937191; 4 more
- Sv2b: (TS22, RNA in situ) PMID:14681479
- Sv2c: (TS22, RNA in situ) PMID:14681479
- Svop: (TS22, RNA in situ) PMID:14681479
- Syn2: (TS28, RNA in situ) PMID:16602821
- Syncrip: (TS22, RNA in situ) PMID:14681479
- Syne1: (TS22, RNA in situ) PMID:14681479
- Syngr3 (synaptogyrin 3): (TS28, RNA in situ) PMID:16602821
- Synj1: (TS22, RNA in situ) PMID:14681479
- Syp: (TS28, RNA in situ) PMID:16602821; (TS23, RNA in situ) PMID:24694561
- Syt1 (synaptotagmin I): (TS22, RNA in situ) PMID:14681479
- Syt11 (synaptotagmin XI): (TS22, RNA in situ) PMID:14681479
- Syt13: (TS23, RNA in situ) PMID:21267068; (TS22, RNA in situ) PMID:14681479
- Syt2: (TS22, RNA in situ) PMID:14681479
- Syt3: (TS22, RNA in situ) PMID:14681479
- Syt4: (TS22, RNA in situ) PMID:14681479
- Syt5: (TS22, RNA in situ) PMID:14681479
- Syt6: (TS22, RNA in situ) PMID:17953485; (TS22, RNA in situ) PMID:14681479
- Syt7: (TS22, RNA in situ) PMID:14681479
- Tab2 (TGF-beta activated kinase 1/MAP3K7 binding protein 2): (TS22, RNA in situ) PMID:14681479
- Tac1: (TS22, RNA in situ) PMID:17953485; (TS22, RNA in situ) PMID:14681479
- Tac2: (TS28, RNA in situ) PMID:16602821
- Tacr3: (TS22, RNA in situ) PMID:14681479
- Tafa1: (TS28, knock-in reporter) PMID:32123192
- Tagln3: (TS28, RNA in situ) PMID:16602821
- Taldo1: (TS22, RNA in situ) PMID:14681479
- Tbata: (TS28, RNA in situ) PMID:16602821
- Tbc1d17: (TS28, RNA in situ) PMID:16602821
- Tbk1: (TS22, RNA in situ) PMID:14681479
- Tbr1: (TS24, immunohistochemistry) PMID:24723342; (TS28, RT-PCR) PMID:39032541; 7 more
- Tbx3: (TS28, RNA in situ) PMID:16602821
- Tceanc2: (TS28, RNA in situ) PMID:16602821
- Tcf4: (TS22, RNA in situ) PMID:14681479
- Tcf7: (TS22, RNA in situ) PMID:14681479
- Tcf7l1: (TS22, RNA in situ) PMID:14681479
- Tcf7l2: (TS22, RNA in situ) PMID:14681479; (TS22, RNA in situ) PMID:17953485; 1 more
- Tctn2: (TS28, RNA in situ) PMID:16602821
- Tec: (TS28, RNA in situ) PMID:16602821
- Tecpr1: (TS22, RNA in situ) PMID:17953485
- Tek: (TS28, RNA in situ) PMID:16602821
- Tenm1: (TS22, RNA in situ) PMID:14681479
- Tenm2: (TS22, RNA in situ) PMID:17953485; (TS22, RNA in situ) PMID:14681479
- Tenm3: (TS22, RNA in situ) PMID:14681479
- Tesk2: (TS22, RNA in situ) PMID:14681479
- Tfpi: (TS28, RNA in situ) PMID:16602821
- Tgfb2: (TS28, RNA in situ) PMID:16602821
- Tgfbi: (TS28, RNA in situ) PMID:16602821
- Tgfbr1: (TS22, RNA in situ) PMID:14681479; (TS28, knock-in reporter)
- Th: (TS28, RNA in situ) PMID:16602821
- Thap6: (TS28, RNA in situ) PMID:16602821
- Thnsl1: (TS28, RNA in situ) PMID:16602821
- Thoc2l: (TS28, RNA in situ) PMID:16602821
- Thra: (TS22, RNA in situ) PMID:14681479
- Thrsp: (TS28, RNA in situ) PMID:16602821
- Thsd7a: (TS28, RNA in situ) PMID:16602821
- Thtpa: (TS22, RNA in situ) PMID:14681479
- Tk1: (TS22, RNA in situ) PMID:14681479
- Tkt: (TS22, RNA in situ) PMID:14681479
- Tle1: (TS22, RNA in situ) PMID:14681479
- Tle3: (TS22, RNA in situ) PMID:14681479
- Tlr2: (TS28, RNA in situ) PMID:16602821
- Tlx3: (TS28, RNA in situ) PMID:16602821
- Tm4sf20: (TS28, RNA in situ) PMID:16602821
- Tm9sf4: (TS28, RNA in situ) PMID:16602821
- Tmed4: (TS28, RNA in situ) PMID:16602821
- Tmeff1: (TS22, RNA in situ) PMID:14681479
- Tmem109: (TS28, RNA in situ) PMID:16602821
- Tmem131l: (TS22, RNA in situ) PMID:17953485; (TS22, RNA in situ) PMID:14681479
- Tmem176b: (TS22, RNA in situ) PMID:14681479
- Tmem33: (TS28, RNA in situ) PMID:16602821
- Tmem50b: (TS22, RNA in situ) PMID:14681479
- Tmem9: (TS28, RNA in situ) PMID:16602821
- Tmod3: (TS22, RNA in situ) PMID:14681479
- Tmpo: (TS22, RNA in situ) PMID:14681479
- Tnc: (TS28, RNA in situ) PMID:16602821
- Tnfsf10: (TS28, RNA in situ) PMID:16602821
- Tnk2: (TS28, RNA in situ) PMID:16052498; (TS28, RNA in situ) PMID:16602821; 2 more
- Tnrc6a (trinucleotide repeat containing 6a): (TS22, RNA in situ) PMID:14681479
- Tomm70a (translocase of outer mitochondrial membrane 70A): (TS22, RNA in situ) PMID:14681479
- Top2a: (TS22, RNA in situ) PMID:14681479
- Top2b: (TS28, RNA in situ) PMID:16602821
- Tph1: (TS28, RNA in situ) PMID:16602821
- Tph2: (TS28, RNA in situ) PMID:16602821
- Tpi1: (TS22, RNA in situ) PMID:14681479
- Tpp1: (TS28, knock-in reporter); (TS28, RNA in situ) PMID:16602821
- Traf4: (TS22, RNA in situ) PMID:14681479
- Trappc10: (TS22, RNA in situ) PMID:14681479
- Trib1: (TS28, RNA in situ) PMID:16602821
- Trib2: (TS28, RNA in situ) PMID:16602821
- Trib3: (TS28, RNA in situ) PMID:16602821
- Trim2: (TS28, RNA in situ) PMID:16602821
- Trim21: (TS28, RNA in situ) PMID:16602821
- Trim25: (TS22, RNA in situ) PMID:14681479
- Trim28: (TS28, RNA in situ) PMID:16602821
- Trim44 (tripartite motif-containing 44): (TS28, RNA in situ) PMID:16602821
- Trim5: (TS28, RNA in situ) PMID:16602821
- Trim9: (TS22, RNA in situ) PMID:17953485; (TS22, RNA in situ) PMID:14681479; 1 more
- Trmt9b: (TS28, RNA in situ) PMID:16602821
- Trp53 (transformation related protein 53): (TS28, RNA in situ) PMID:16602821
- Trp53bp2: (TS22, RNA in situ) PMID:14681479
- Trp53inp1: (TS22, RNA in situ) PMID:14681479
- Trpv1: (TS28, RNA in situ) PMID:16602821
- Trpv3 (transient receptor potential cation channel, subfamily V, member 3): (TS28, RNA in situ) PMID:16602821
- Trpv4: (TS28, RNA in situ) PMID:16602821
- Trpv5: (TS28, RNA in situ) PMID:16602821
- Trpv6: (TS28, RNA in situ) PMID:16602821
- Tsc1: (TS28, RNA in situ) PMID:16602821
- Tsc2 (TSC complex subunit 2): (TS28, RNA in situ) PMID:16602821
- Tsc22d1: (TS22, RNA in situ) PMID:14681479
- Tspan14: (TS28, RNA in situ) PMID:16602821
- Tspan5: (TS28, RNA in situ) PMID:11472858; (TS24, RNA in situ) PMID:11472858; 1 more
- Tspan7: (TS28, RNA in situ) PMID:16602821
- Tspo (translocator protein): (TS28, RNA in situ) PMID:16602821
- Tspyl2: (TS28, western) PMID:21576927; (TS28, RNA in situ) PMID:16602821
- Tst: (TS22, RNA in situ) PMID:14681479
- Ttc28: (TS28, RNA in situ) PMID:16602821
- Ttc3: (TS22, RNA in situ) PMID:14681479
- Ttr: (TS28, RNA in situ) PMID:16602821
- Ttyh1: (TS22, RNA in situ) PMID:14681479; (TS22, RNA in situ) PMID:17953485
- Tub (TUB bipartite transcription factor): (TS28, RNA in situ) PMID:9700199
- Tubb4a (tubulin, beta 4A class IVA): (TS22, RNA in situ) PMID:14681479
- Tube1: (TS28, RNA in situ) PMID:16602821
- Tusc3: (TS22, RNA in situ) PMID:14681479
- Twf1: (TS22, RNA in situ) PMID:14681479
- Twist1: (TS28, RNA in situ) PMID:16602821
- Txnip: (TS22, RNA in situ) PMID:14681479
- Tymp: (TS28, RNA in situ) PMID:16602821
- Tyr: (TS28, RNA in situ) PMID:16602821
- Ube2g2: (TS22, RNA in situ) PMID:14681479
- Ube2k: (TS22, RNA in situ) PMID:14681479
- Ube3a: (TS28, RNA in situ) PMID:16602821
- Ube3b: (TS22, RNA in situ) PMID:14681479
- Ube3c: (TS22, RNA in situ) PMID:14681479
- Ube4b: (TS22, RNA in situ) PMID:14681479
- Ubn2: (TS28, RNA in situ) PMID:16602821
- Ubr4: (TS22, RNA in situ) PMID:14681479
- Uchl1: (TS28, knock-in reporter); (TS28, RNA in situ) PMID:16602821; 1 more
- Ulk1: (TS28, RNA in situ) PMID:16602821
- Ulk2: (TS22, RNA in situ) PMID:14681479
- Umad1: (TS28, RNA in situ) PMID:16602821
- Unc13b (unc-13 homolog B): (TS28, RNA in situ) PMID:16602821
- Unc5c: (TS28, RNA in situ) PMID:16602821
- Unc5cl (unc-5 family C-terminal like): (TS28, RNA in situ) PMID:16602821
- Uncx: (TS23, RNA in situ) PMID:21267068; (TS28, RNA in situ) PMID:16602821; 1 more
- Uqcrc1 (ubiquinol-cytochrome c reductase core protein 1): (TS22, RNA in situ) PMID:14681479
- Uqcrh: (TS22, RNA in situ) PMID:14681479
- Uros: (TS22, RNA in situ) PMID:14681479
- Uso1: (TS28, RNA in situ) PMID:16602821
- Usp14: (TS28, RNA in situ) PMID:16602821
- Usp27x: (TS28, RNA in situ) PMID:16602821
- Utrn: (TS28, RNA in situ) PMID:7731967
- Vamp2: (TS22, RNA in situ) PMID:14681479; (TS28, RNA in situ) PMID:16602821
- Vat1l (vesicle amine transport protein 1 like): (TS28, RNA in situ) PMID:16602821
- Vcam1: (TS28, RNA in situ) PMID:16602821
- Vcan: (TS28, RNA in situ) PMID:16602821
- Vdac1: (TS28, RNA in situ) PMID:16602821
- Vdac2: (TS22, RNA in situ) PMID:14681479
- Vegfb: (TS28, RNA in situ) PMID:16602821
- Vim: (TS22, RNA in situ) PMID:14681479
- Vldlr: (TS22, RNA in situ) PMID:14681479
- Vmn1r168: (TS23, RNA in situ) PMID:21267068
- Vmn1r177 (vomeronasal 1 receptor 177): (TS23, RNA in situ) PMID:21267068
- Vmn1r233: (TS23, RNA in situ) PMID:21267068
- Vps13a: (TS28, RNA in situ) PMID:16602821
- Vps72: (TS28, RNA in situ) PMID:16602821
- Vsnl1: (TS28, RNA in situ) PMID:16602821
- Vsx2: (TS28, RNA in situ) PMID:16602821
- Wars1: (TS28, RNA in situ) PMID:16602821
- Wasf1: (TS28, RNA in situ) PMID:16723544
- Washc3: (TS28, RNA in situ) PMID:16602821
- Wdr12: (TS28, RNA in situ) PMID:16602821
- Wdr13 (WD repeat domain 13): (TS28, RNA in situ) PMID:16602821
- Wdr46: (TS28, RNA in situ) PMID:16602821
- Wfdc2: (TS28, RNA in situ) PMID:16602821
- Wfs1: (TS27, RNA in situ) PMID:24694561; (TS23, RNA in situ) PMID:24694561; 3 more
- Wiz: (TS28, RNA in situ) PMID:16602821
- Wnk1: (TS22, RNA in situ) PMID:14681479; (TS28, RNA in situ) PMID:16602821
- Wnt1: (TS28, RNA in situ) PMID:16602821
- Wnt3a (WNT family member 3A): (TS28, RNA in situ) PMID:16602821
- Wnt5b: (TS28, RNA in situ) PMID:16602821
- Wnt7a: (TS28, RNA in situ) PMID:16602821
- Wnt8a: (TS22, RNA in situ) PMID:14681479
- Xcr1: (TS28, RNA in situ) PMID:16602821
- Xpo1 (exportin 1): (TS22, RNA in situ) PMID:14681479
- Xpo4: (TS28, RNA in situ) PMID:16602821
- Yars1: (TS22, RNA in situ) PMID:14681479
- Ywhae: (TS22, RNA in situ) PMID:14681479
- Ywhag: (TS28, RNA in situ) PMID:16602821; (TS22, RNA in situ) PMID:14681479
- Ywhah: (TS28, RNA in situ) PMID:16602821; (TS22, RNA in situ) PMID:14681479
- Ywhaz: (TS28, RNA in situ) PMID:16602821
- Zbtb18: (TS24, RNA in situ) PMID:17447250; (TS26, RNA in situ) PMID:17447250; 2 more
- Zbtb20: (TS28, RNA in situ) PMID:16602821; (TS22, RNA in situ) PMID:17953485; 1 more
- Zcchc12: (TS22, RNA in situ) PMID:18160706
- Zdhhc2: (TS25, RNA in situ) PMID:21862448; (TS22, RNA in situ) PMID:21862448; 1 more
- Zdhhc8: (TS23, RNA in situ) PMID:21267068
- Zeb1: (TS28, RNA in situ) PMID:16602821
- Zeb2: (TS22, RNA in situ) PMID:14681479
- Zer1: (TS28, RNA in situ) PMID:16602821
- Zfand5: (TS22, RNA in situ) PMID:14681479
- Zfp207: (TS28, RNA in situ) PMID:16602821
- Zfp322a: (TS28, RNA in situ) PMID:16602821
- Zfp36l3: (TS23, RNA in situ) PMID:21267068
- Zfp385a: (TS28, RNA in situ) PMID:16602821
- Zfp423: (TS22, RNA in situ) PMID:14681479; (TS22, RNA in situ) PMID:17953485
- Zfp503: (TS22, RNA in situ) PMID:14681479
- Zfp521: (TS28, RNA in situ) PMID:16602821
- Zfp568: (TS28, RNA in situ) PMID:16602821
- Zfp704: (TS28, RNA in situ) PMID:16602821
- Zfp758: (TS28, RNA in situ) PMID:16602821
- Zfp788: (TS22, RNA in situ) PMID:14681479
- Zfp945: (TS28, RNA in situ) PMID:16602821
- Zfp961: (TS28, RNA in situ) PMID:16602821
- Zfyve19: (TS28, RNA in situ) PMID:16602821
- Zic1: (TS28, RNA in situ) PMID:16602821
- Zmynd15: (TS28, RNA in situ) PMID:16602821
- Zscan22: (TS28, RNA in situ) PMID:16602821
- Zwint: (TS28, RNA in situ) PMID:16602821

Further genes annotated to more specific terms (28):
Racgap1 Rtl1 Sox5 C1ql3 Plxna2 Erbb4 Pls3 Lztr1 Slc29a4 Usp8 Rack1 Bst1 Fam3c Nr3c2 Gpr26 Tlr7 Npy1r Cckar Clca3a1 Pgr15l Gpr155 Nexmif Col25a1 Slc17a7 Lrrk2
Npy Hivep2 Elfn1

Identifier: EMAPA:32672
Parent terms: part of basal ganglia
Child terms with annotated genes: amygdalohippocampal area (11); amygdalopiriform transition area (6); anterior amygdaloid area (4); anterior cortical amygdaloid nucleus (5); basolateral amygdaloid nucleus (43); basomedial amygdaloid nucleus (19); central amygdaloid nucleus (28); cortical amygdaloid nucleus (25); intercalated amygdaloid nucleus (2); lateral amygdaloid nucleus (29); medial amygdaloid nucleus (45); posterior amygdaloid nucleus (1)
